Disease: Hematologic Neoplasms
Species: Homo sapiens
Database: DisGeNET, curated associations
UMLS: C0376545
Class: Neoplastic Process

Associated genes (12):
- ETV6 (ETS variant transcription factor 6): score 0.50; CTD; 1 papers
- JAK2 (Janus kinase 2): score 0.50; CGI; 0 papers
- CALR (calreticulin): score 0.43; CGI; 0 papers
- CBL (Cbl proto-oncogene): score 0.41; CGI; 0 papers
- MPL (MPL proto-oncogene, thrombopoietin receptor): score 0.41; CGI; 0 papers
- CSF1R (colony stimulating factor 1 receptor): score 0.40; CGI; 0 papers
- IDH1 (isocitrate dehydrogenase (NADP(+)) 1): score 0.40; CGI; 0 papers
- IDH2 (isocitrate dehydrogenase (NADP(+)) 2): score 0.40; CGI; 0 papers
- ABCB1 (ATP binding cassette subfamily B member 1): score 0.40; CTD; 1 papers
- HSPA5 (heat shock protein family A (Hsp70) member 5): score 0.31; CTD; 1 papers
- SH2B3 (SH2B adaptor protein 3): score 0.31; CGI; 0 papers
- PON1 (paraoxonase 1): score 0.30; CTD; 1 papers
